L-glutamate transmembrane transport
Aspergillus nidulans FGSC A4, Gene Ontology annotations

The directed movement of L-glutamate across a membrane by means of some agent such as a transporter or a pore.

Identifier: GO:0015813
Parent terms: is a L-glutamate import; is a L-alpha-amino acid transmembrane transport
Child terms with annotated genes: L-glutamate transmembrane import into vacuole (1)
Aspect: biological process
Evidence codes: IBA biological aspect of ancestor; IDA direct assay; IMP mutant phenotype

Genes annotated directly (4):
- ANIA_06118 (dicarboxylic amino acid permease agtA): acts upstream of or within, IDA PMID:4590000; IMP PMID:19168757
- ANIA_06782 (dicarboxylate/amino acid:cation symporter): involved in, IBA
- ANIA_08785 (citrin): involved in, IBA
- ANIA_10172 (putative mitochondrial 2-oxodicarboxylate carrier protein): involved in, IBA

Further genes annotated to more specific terms (1):
ANIA_10338
